high-affinity sodium:dicarboxylate symporter activity
Homo sapiens, Gene Ontology annotations

Enables the transfer of a solute or solutes from one side of a membrane to the other according to the reaction: dicarboxylate(out) + Na+(out) = dicarboxylate(in) + Na+(in). In high-affinity transport the transporter is able to bind the solute even if it is only present at very low concentrations.

Identifier: GO:0015362
Synonyms: high affinity sodium:dicarboxylate symporter activity
Parent terms: is a sodium:dicarboxylate symporter activity
Aspect: molecular function
Evidence codes: IEA electronic annotation; TAS traceable author statement

Genes annotated directly (1):
- SLC13A3 (solute carrier family 13 member 3): enables, TAS; IEA
